Organism: Drosophila melanogaster
Source: GTRD 18.06
Method: at least one ChIP-seq meta-cluster of the factor in the promoter, -1000 to +100 bp from the transcription start site

Bound genes (763):
14-3-3zeta, AANATL2, ab, Abcd3, Ac13E, Acat2, Acbp2, ACC, Acsl, Acsx4, Adh, Adhr, Agpat2, Agpat4, AhcyL2, Ak2, Aldh-III, Aldh7A1, alien, Alp5, Alp9, alpha-Est4, alpha-Est5, Ama, amon,
ana, ana3, AnxB9, Apoltp, Aprt, Art3, ASPP, AspRS, asRNA:CR32224, asRNA:CR42738, asRNA:CR43964, asRNA:CR44431, asRNA:CR44512, asRNA:CR44962, asRNA:CR45192, asRNA:CR45209, asRNA:CR45275, asRNA:CR45518, asRNA:CR45604, asRNA:CR45834, asRNA:CR45928, asRNA:CR46005, asRNA:CR46194, Atac1, Atg18a,
AttD, axo, B-H2, Bace, Baldspot, Bap170, bark, bbg, betaTry, betaTub97EF, bgm, bic, bip1, Blos3, bol, bora, BORCS5, bru2, Btnd, btsz, bun, cad, Calx, cana, CAP,
Cbs, CenB1A, CenG1A, cert, CG10011, CG10051, CG10116, CG10254, CG10300, CG10472, CG10621, CG10660, CG10834, CG10863, CG10962, CG11034, CG11158, CG11257, CG11309, CG11594, CG11755, CG11858, CG11885, CG12560, CG12643,
CG1271, CG12725, CG12877, CG12910, CG12926, CG12963, CG12992, CG13004, CG1304, CG13078, CG13297, CG13323, CG13325, CG13501, CG13511, CG13531, CG13692, CG13700, CG13829, CG13912, CG14085, CG14100, CG14219, CG14247, CG14606,
CG14629, CG1463, CG14664, CG14762, CG14853, CG14933, CG14965, CG14982, CG15096, CG15117, CG15152, CG15390, CG1544, CG15480, CG15544, CG15706, CG15717, CG15739, CG15822, CG1607, CG1628, CG1640, CG16762, CG17032, CG17047,
CG17111, CG17121, CG17191, CG17385, CG17570, CG17574, CG17597, CG17834, CG1785, CG17906, CG17919, CG17928, CG1827, CG1835, CG18493, CG18661, CG18746, CG18747, CG1902, CG1907, CG1941, CG1946, CG2003, CG2004, CG2604,
CG2811, CG2812, CG2841, CG30010, CG30049, CG3009, CG30099, CG30324, CG30339, CG30495, CG3106, CG31086, CG31091, CG31102, CG31174, CG3119, CG31198, CG31230, CG31431, CG31538, CG31650, CG31697, CG32053, CG32054, CG32066,
CG32115, CG32170, CG32195, CG3224, CG32425, CG32483, CG32590, CG32638, CG32647, CG32720, CG32767, CG3301, CG33080, CG33099, CG33523, CG33679, CG3376, CG34126, CG34194, CG34198, CG3420, CG34309, CG34459, CG3609, CG3630,
CG3632, CG3635, CG3649, CG3703, CG3734, CG3819, CG3860, CG3902, CG4210, CG42249, CG42307, CG42335, CG42336, CG42486, CG42493, CG42637, CG4267, CG42671, CG42694, CG42699, CG42718, CG43069, CG43246, CG43341, CG4362,
CG4374, CG43894, CG43897, CG44000, CG44001, CG44008, CG44038, CG4496, CG45061, CG4511, CG4586, CG46306, CG46314, CG4653, CG4734, CG4781, CG4970, CG5004, CG5084, CG5096, CG5167, CG5191, CG5335, CG5541, CG5550,
CG5805, CG5810, CG5973, CG6028, CG6295, CG6299, CG6403, CG6567, CG6654, CG6675, CG6688, CG6733, CG6770, CG6834, CG6847, CG7029, CG7071, CG7149, CG7220, CG7252, CG7294, CG7299, CG7322, CG7328, CG7381,
CG7386, CG7408, CG7458, CG7460, CG7632, CG7829, CG7912, CG8001, CG8003, CG8034, CG8043, CG8051, CG8079, CG8249, CG8353, CG8419, CG8560, CG8562, CG8661, CG8785, CG8839, CG8892, CG8907, CG8925, CG9098,
CG9147, CG9331, CG9360, CG9497, CG9498, CG9512, CG9547, CG9555, CG9672, CG9673, CG9682, CG9717, CG9837, CG9903, CG9981, CG9988, Chs2, Cht2, ck, CkIIbeta, Cln3, cmet, CNT2, Coq7, CoRest,
corto, COX7AL2, cpo, Cpr, Cpr23B, Cpr49Ae, Cpr67Fb, crc, CREG, CRMP, croc, CROT, crp, Cth, cu, cv, cv-c, Cyp12c1, Cyp28d1, Cyp309a1, Cyp317a1, Cyp4ad1, Cyp4d1, Cyp4e2, Cyp4p2,
Cyp9f2, Cyt-b5-r, D19A, D2hgdh, dap, Def, del, Dera, Dh31-R, disco-r, Dlg5, dnc, Doa, Dp1, dpp, dpr5, Drip, Drsl5, dve, Dys, edl, Efr, Eglp2, Eglp3, Eh,
eIF2Bbeta, eIF6, Eip63F-1, Eip75B, Eo, epsilonTry, ERp44, ERR, Ets21C, Ets96B, Ets98B, Exn, Fa2h, FBgn0028336, FBgn0030737, FBgn0033075, FBgn0033465, FBgn0037645, FBgn0259234, Fbw5, Fcp3C, fig, Fkbp14, fkh, Flo2,
for, FoxK, foxo, Fpgs1, fru, Fst, Fur1, fus, GABPI, Galphao, Gapdh2, gas, Gba1b, GckIII, Gclc, Gcn2, Gdap2, Glut1, Glyp, Gprk2, Gr32a, Gr64a, GrlHz, Grx1, GstE12,
GstT1, GstT4, Gyc76C, Hat1, HEATR2, Hira, Hmg-2, Hmgcl, Hnf4, HPS4, Hr4, Hsp27, Hsp83, Idgf2, Idh, Idua, imd, in, InR, insc, IntS8, IP3K1, Ir60b, Ir68a, jar,
Jheh3, JhI-26, JMJD6, Jon25Bii, Jon65Aiii, Jon65Aiv, jp, jvl, Kank, Kdm5, Kdsr, KrT95D, l(1)G0320, lambdaTry, Lapsyn, Letm1, Lfg, lin-28, Lip3, Lmpt, lncRNA:CR31044, lncRNA:CR31840, lncRNA:CR43126, lncRNA:CR43626, lncRNA:CR43893,
lncRNA:CR43929, lncRNA:CR44133, lncRNA:CR44148, lncRNA:CR44164, lncRNA:CR44172, lncRNA:CR44206, lncRNA:CR44222, lncRNA:CR44285, lncRNA:CR44347, lncRNA:CR44380, lncRNA:CR44478, lncRNA:CR44503, lncRNA:CR44615, lncRNA:CR44634, lncRNA:CR44636, lncRNA:CR44667, lncRNA:CR44719, lncRNA:CR44721, lncRNA:CR44741, lncRNA:CR44754, lncRNA:CR44755, lncRNA:CR44758, lncRNA:CR44895, lncRNA:CR44904, lncRNA:CR44917,
lncRNA:CR44918, lncRNA:CR45010, lncRNA:CR45251, lncRNA:CR45297, lncRNA:CR45303, lncRNA:CR45416, lncRNA:CR45433, lncRNA:CR45438, lncRNA:CR45565, lncRNA:CR45582, lncRNA:CR45593, lncRNA:CR45632, lncRNA:CR45635, lncRNA:CR45677, lncRNA:CR45681, lncRNA:CR45748, lncRNA:CR45993, lncRNA:CR46031, lncRNA:CR46112, lncRNA:TS2, LPCAT, Lpin, LpR2, LS2, luna,
LysE, M7BP, Mad, Mal-A1, Mal-A6, mars, Mayo, meigo, MESR6, Mfe2, MFS1, MFS10, Mhcl, Mipp1, mir-277, mir-282, mir-314, mir-4981, mir-9378, mir-986, mnd, modSP, moody, MRP, Mrp4,
Mrp5, mRpL19, mRpL41, mRpS10, mRpS23, Mrtf, mrva, msi, Mst36Fa, mts, Muc18B, Muc55B, Muc68D, mus312, Muted, Myd88, Nadk1a, Nadk1b, nan, Naxe, ND-39, ND-ASHI, ND-B14.5AL, neo, Nepl19,
Nepl20, NFAT, NimC4, ninaG, NitFhit, Np, Npc1b, Npc2c, Nprl3, Nup44A, Oatp33Ea, Oatp58Da, Optix, org-1, OtopLb, otp, P5cr-2, papi, Pask, Pde8, Pep, Pfrx, Pgant9, PGAP1, PGRP-LB,
PGRP-SC2, ph-p, phu, Pi3K21B, Pino, pio, pk, PK1-R, pkaap, PKD, Pmm2, PNPase, pnr, Polr2I, Ptp10D, Ptpmeg2, pug, pum, Rab18, RabX6, Rack1, rdgC, Rdh1, Reg-2, Reph,
RhoGAP18B, RhoU, rols, roq, RpL17, RpL23, RpL26, RpL35, RpLP0-like, Rpn5, RpS10b, RpS2, RpS28b, RtcB, ru, SamDC, Samuel, Sarm, ScpX, scrib, sdt, SecCl, Sema5c, serp, Setd3,
shn, Shrm, sick, Sin1, SKIP, sktl, Slc45-1, SLC5A11, smal, smog, smp-30, sncRNA:204, SNF4Agamma, snoRNA:Psi18S-1347a, snoRNA:Psi28S-1232, snz, Sodh1, sog, sp3, sphe, Spn42Db, Spn42Dc, sprt, Sptz, Src64B,
srp, Ssk, Stat92E, Strica, Svil, Syx4, Syx6, t-cup, Tango2, Tango5, Tango8, Tehao, tilB, Tmhs, toc, Toll-7, Toll-9, Tom, Top1, Top3beta, TRAM, Trap1, tRNA:Gln-CTG-2-5, tRNA:Phe-GAA-1-3, tRNA:Ser-GCT-1-1,
tRNA:Ser-GCT-2-4, tRNA:Ser-TGA-1-1, tRNA:Ser-TGA-2-1, tRNA:Thr-AGT-1-5, tRNA:Thr-AGT-1-6, tRNA:Tyr-GTA-1-4, tRNA:Val-AAC-2-4, Try29F, Tsf2, Tsp26A, Tsp39D, Tsp42Ef, tth, tun, TwdlN, TyrR, Ugalt, Ugt303B2, Ugt35D1, Ugt36A1, Ugt37A2, Ugt37B1, Ugt37D1, Unc50, upSET,
ush, Usp10, Usp39, Vps33B, vri, vvl, wdp, wek, wg, wuho, Zasp52, Zip99C, ZnT41F

Factor: grn (grain)
